# insulin-responsive compartment

Organism: Rattus norvegicus
Source: Gene Ontology annotations
Aspect: cellular component
Evidence codes: IBA biological aspect of ancestor; IDA direct assay; IEA electronic annotation; ISO sequence orthology; ISS sequence or structural similarity

A small membrane-bounded vesicle that releases its contents by exocytosis in response to insulin stimulation; the contents are enriched in GLUT4, IRAP and VAMP2.

Genes annotated directly (11):
- Akt2 (AKT serine/threonine kinase 2): located in, IDA PMID:9516411; IDA PMID:9880520
- Dennd4c (DENN domain containing 4C): located in, ISO
- Epha5 (EPH receptor A5): located in, ISS; ISO
- Lnpep (leucyl and cystinyl aminopeptidase): located in, IDA PMID:7559527; IDA PMID:9271094
- Lrp1 (LDL receptor related protein 1): located in, IDA PMID:19864425
- Myo5a (myosin VA): located in, ISS; ISO
- Rab10 (RAB10, member RAS oncogene family): located in, ISS; ISO
- Rab13 (RAB13, member RAS oncogene family): located in, IDA PMID:21041651
- Rab4a (RAB4A, member RAS oncogene family): is active in, IBA | located in, IDA PMID:8366094
- Rab4b (RAB4B, member RAS oncogene family): is active in, IBA | located in, ISO
- Slc2a4 (solute carrier family 2 member 4): located in, IDA PMID:8366094; IDA PMID:9271094; IDA PMID:9516411; IDA PMID:9880520; 2 more

Shown not to apply (1):
- Pikfyve (phosphoinositide kinase, FYVE-type zinc finger containing): located in, ISO

Identifier: GO:0032593
Synonyms: GLUT4 storage compartment
Parent terms: is a secretory granule
